Curated Gene Ontology annotations of one organism
Evidence codes: ISS sequence or structural similarity; ND no data

Ndc80 complex (cellular component, GO:0031262)
- Spc25 (Kinetochore protein Spc25): part of, ISS; part of, ISS PMID:17333235

extracellular region (cellular component, GO:0005576)
- Anp (Andropin): located in, ISS PMID:1899226

nucleosome (cellular component, GO:0000786)
- His4 (Histone H4): part of, ISS PMID:14676429

nucleus (cellular component, GO:0005634)
- Spc25: located in, ISS

defense response to Gram-positive bacterium (biological process, GO:0050830)
- Anp: involved in, ISS PMID:1899226

male-specific antibacterial humoral response (biological process, GO:0006962)
- Anp: involved in, ISS PMID:1899226

meiotic metaphase chromosome alignment (biological process, GO:0051311)
- Spc25: involved in, ISS PMID:17333235

meiotic spindle organization (biological process, GO:0000212)
- Spc25: involved in, ISS PMID:17333235

mitotic metaphase chromosome alignment (biological process, GO:0007080)
- Spc25: involved in, ISS PMID:17534428

nucleosome assembly (biological process, GO:0006334)
- His4: involved in, ISS PMID:14676429

sex differentiation (biological process, GO:0007548)
- janB (Sex-regulated protein janus-B): involved in, ISS
- janA (Sex-regulated protein janus-A): involved in, ISS

DNA binding (molecular function, GO:0003677)
- His4: enables, ISS PMID:14676429

alpha-amylase activity (molecular function, GO:0004556)
- Amyrel (Alpha-amylase-related protein): enables, ISS

molecular_function (molecular function, GO:0003674)
- CecC (Cecropin-C): enables, ND

protein-containing complex binding (molecular function, GO:0044877)
- His2B (Histone H2B): enables, ISS (has input NuA4 histone acetyltransferase complex)

Organism: Drosophila orena
